Organism: Xenopus tropicalis
Source: Gene Ontology annotations
Aspect: cellular component
Further genes annotated only to more specific terms: 10053
Evidence codes: IEA electronic annotation

Genes annotated directly: located in, IEA (46):
- hnrnpr (heterogeneous nuclear ribonucleoprotein R)
- cacng2 (calcium channel, voltage-dependent, gamma subunit 2)
- eif3a (eukaryotic translation initiation factor 3 subunit A)
- camk2b (calcium/calmodulin dependent protein kinase (CaM kinase) II beta)
- ank2 (ankyrin 2, neuronal)
- cacng3 (calcium channel, voltage-dependent, gamma subunit 3)
- ptprk (protein tyrosine phosphatase receptor type K)
- lrp1 (LDL receptor related protein 1)
- drosha (drosha ribonuclease type III)
- bsn (bassoon presynaptic cytomatrix protein)
- dapk1 (death associated protein kinase 1)
- inpp4a (inositol polyphosphate-4-phosphatase type I A)
- fbxo45 (F-box protein 45)
- ank3 (ankyrin 3, node of Ranvier (ankyrin G))
- synpo2 (synaptopodin 2)
- ctnnd2 (catenin delta 2)
- synpo (synaptopodin)
- camk2g (calcium/calmodulin dependent protein kinase (CaM kinase) II gamma)
- pals2 (protprotein associated with LIN7 2, MAGUK p55 family memberein associated with LIN7 2, MAGUK family member)
- myo3a (myosin IIIA)
- synpo2l (synaptopodin 2-like)
- notch2 (notch 2)
- bmpr2 (bone morphogenetic protein receptor type II)
- egfr (epidermal growth factor receptor)
- pkp4 (plakophilin 4)
- dgcr8 (DGCR8 microprocessor complex subunit)
- sptbn5 (spectrin, beta, non-erythrocytic 5)
- pclo (piccolo presynaptic cytomatrix protein)
- lrp2 (LDL receptor related protein 2)
- camk2d (calcium/calmodulin dependent protein kinase (CaM kinase) II delta)
- camk2a (calcium/calmodulin dependent protein kinase (CaM kinase) II alpha)
- dock4 (dedicator of cytokinesis 4)
- rps6kc1 (ribosomal protein S6 kinase, 52kDa, polypeptide 1)
- eps8l2 (EPS8-like 2)
- cyld (CYLD lysine 63 deubiquitinase)
- rbmx (RNA binding motif protein X-linked)
- drc8 (dynein regulatory complex subunit 8)
- osbpl8 (oxysterol binding protein like 8)
- rps9 (ribosomal protein S9)
- grin2d (glutamate receptor, ionotropic, N-methyl D-aspartate 2D)
- pdzd7 (PDZ domain containing 7)
- capsl (calcyphosine like)
- grin3a (glutamate receptor, ionotropic, N-methyl-D-aspartate 3A)
- grin2c (glutamate receptor, ionotropic, N-methyl D-aspartate 2C)
- syncrip (synaptotagmin binding cytoplasmic RNA interacting protein)
- mpp2 (MAGUK p55 scaffold protein 2)

GO term: organelle
Organized structure of distinctive morphology and function. Includes the nucleus, mitochondria, plastids, vacuoles, vesicles, ribosomes and the cytoskeleton, and prokaryotic structures such as anammoxosomes and pirellulosomes. Excludes the plasma membrane.
Identifier: GO:0043226
Parent terms: is a cellular anatomical structure
Child terms with annotated genes: organellar ribosome (62); membrane-bounded organelle (9045); membraneless organelle (2788); intracellular organelle (9824); extracellular organelle (15); organelle lumen (1286); organelle membrane contact site (14); kinocilium (5); postsynaptic specialization (146)
